Pathway: glycolysis
Species: Homo sapiens
Database: HumanCyc, ConsensusPathDB

Genes (24):
ALDOA ALDOB ALDOC BPGM ENO1 ENO2 ENO3 GAPDH GAPDHS GCK GPI HK1 HK2 HK3 PFKL PFKM PFKP PGAM1 PGAM2 PGK1 PGK2 PKLR PKM TPI1
